GO term: 1-phosphatidylinositol-4-phosphate 3-kinase activity
Species: Danio rerio
Database: Gene Ontology annotations
Description: Catalysis of the reaction: a 1-phosphatidyl-1D-myo-inositol 4-phosphate + ATP = a 1-phosphatidyl-1D-myo-inositol 3,4-bisphosphate + ADP + H+.
Identifier: GO:0035005
Synonyms: phosphatidylinositol-4-phosphate 3-kinase activity
Parent terms: is a phosphatidylinositol kinase activity
Aspect: molecular function
Evidence codes: IBA biological aspect of ancestor; IEA electronic annotation

Genes annotated directly (7):
- pik3c2a (phosphatidylinositol-4-phosphate 3-kinase, catalytic subunit type 2 alpha): enables, IEA
- pik3c2b (phosphatidylinositol-4-phosphate 3-kinase, catalytic subunit type 2 beta): enables, IEA
- pik3c2g (phosphatidylinositol-4-phosphate 3-kinase catalytic subunit type 2 gamma): enables, IEA
- pik3ca (phosphatidylinositol-4,5-bisphosphate 3-kinase, catalytic subunit alpha): enables, IBA
- pik3cb (phosphatidylinositol-4,5-bisphosphate 3-kinase, catalytic subunit beta): enables, IBA
- pik3cg (phosphatidylinositol-4,5-bisphosphate 3-kinase, catalytic subunit gamma): enables, IEA; IBA
- si:rp71-17i16.5 (si:rp71-17i16.5): enables, IEA; IBA
